positive regulation of polysome binding (GO:1905698)
Homo sapiens, miEAA, GO Annotations indirect mature

microRNAs (7):
hsa-let-7b-5p, hsa-miR-149-5p, hsa-miR-25-3p, hsa-let-7a-5p, hsa-let-7c-5p, hsa-miR-505-3p, hsa-miR-93-3p
